Organism: Homo sapiens
Source: Human Phenotype Ontology gene annotations

Genes with this phenotype in their diseases (2):
- ADGRG2 (adhesion G protein-coupled receptor G2): Congenital bilateral absence of vas deferens (ORPHA:48, frequent)
- CFTR (CF transmembrane conductance regulator): Congenital bilateral absence of vas deferens (ORPHA:48, frequent)

Phenotype: Seminal vesicle agenesis
A developmental defect characterized by congenital absence of the seminal vesicle.
Identifier: HP:0430121
Synonyms: Absent seminal vesicles
Parent terms: is a Abnormal seminal vesicle morphology
